Disease: tracheal disease
Species: Mus musculus
Database: Rat Genome Database disease ontology annotations
Description: Diseases involving the TRACHEA.
Identifier: DOID:3225
Synonyms: tracheal diseases; tracheal disorder
Parent terms: is a respiratory system disease; is a upper respiratory tract disease
Child terms with annotated genes: tracheal stenosis (4); Tracheobronchomalacia (25); Tracheoesophageal Fistula (47)
Evidence codes: IMP mutant phenotype

Genes annotated directly (1):
- Cftr (CF transmembrane conductance regulator): IMP PMID:18450781

Further genes annotated to more specific terms (72):
- Add1 (adducin 1)
- Alx4 (aristaless-like homeobox 4)
- Amer1 (APC membrane recruitment 1)
- Arid1b (AT-rich interaction domain 1B)
- Baz1a (bromodomain adjacent to zinc finger domain 1A)
- Bmp4 (bone morphogenetic protein 4)
- Ccnd2 (cyclin D2)
- Cdh23 (cadherin related 23 (otocadherin))
- Chd4 (chromodomain helicase DNA binding protein 4)
- Chd7 (chromodomain helicase DNA binding protein 7)
- Cplane2 (ciliogenesis and planar polarity effector 2)
- Ctnna3 (catenin alpha 3)
- Ddx3x (DEAD box helicase 3, X-linked)
- Drd1 (dopamine receptor D1)
- Dync2h1 (dynein cytoplasmic 2 heavy chain 1)
- Eln (elastin)
- Ep300 (E1A binding protein p300)
- Erf (Ets2 repressor factor)
- Fancb (Fanconi anemia, complementation group B)
- Fgfr2 (fibroblast growth factor receptor 2)
- Fn1 (fibronectin 1)
- Foxf1 (forkhead box F1)
- Gli2 (GLI-Kruppel family member GLI2)
- Gli3 (GLI-Kruppel family member GLI3)
- Gnas (GNAS complex locus)
- Hnf1b (HNF1 homeobox B)
- Hoxd13 (homeobox D13)
- Ift172 (intraflagellar transport 172)
- Itsn1 (intersectin 1 (SH3 domain protein 1A))
- Kif1a (kinesin family member 1A)
- Kif7 (kinesin family member 7)
- Klhl17 (kelch-like 17)
- Kmt2d (lysine (K)-specific methyltransferase 2D)
- Lins1 (lines homolog 1)
- Loxhd1 (lipoxygenase homology domains 1)
- Lrp2 (low density lipoprotein receptor-related protein 2)
- Mycn (Mycn proto-oncogene, bHLH transcription factor)
- Myh14 (myosin, heavy polypeptide 14)
- Nog (noggin)
- Npr2 (natriuretic peptide receptor 2)
- Nsd1 (nuclear receptor-binding SET-domain protein 1)
- Obsl1 (obscurin-like 1)
- Ogt (O-linked N-acetylglucosamine (GlcNAc) transferase (UDP-N-acetylglucosamine:polypeptide-N-acetylglucosaminyl transferase))
- Ophn1 (oligophrenin 1)
- Pax3 (paired box 3)
- Pcsk5 (proprotein convertase subtilisin/kexin type 5)
- Pigo (phosphatidylinositol glycan anchor biosynthesis, class O)
- Polr2b (polymerase (RNA) II (DNA directed) polypeptide B)
- Pten (phosphatase and tensin homolog)
- Qsox1 (quiescin Q6 sulfhydryl oxidase 1)
- Rab3gap2 (RAB3 GTPase activating protein subunit 2)
- Rab5c (RAB5C, member RAS oncogene family)
- Rfx6 (regulatory factor X, 6)
- Sall1 (spalt like transcription factor 1)
- Sclt1 (sodium channel and clathrin linker 1)
- Shank1 (SH3 and multiple ankyrin repeat domains 1)
- Shh (sonic hedgehog signaling molecule)
- Slc2a10 (solute carrier family 2 (facilitated glucose transporter), member 10)
- Slc35a2 (solute carrier family 35 (UDP-galactose transporter), member A2)
- Smad6 (SMAD family member 6)
- Syvn1 (synovial apoptosis inhibitor 1, synoviolin)
- Taf1 (TATA-box binding protein associated factor 1)
- Tbc1d32 (TBC1 domain family, member 32)
- Tcf4 (transcription factor 4)
- Tgfb1 (transforming growth factor, beta 1)
- Tlr9 (toll-like receptor 9)
- Tpm3 (tropomyosin 3, gamma)
- Trap1 (TNF receptor-associated protein 1)
- Tubb4a (tubulin, beta 4A class IVA)
- Wwox (WW domain-containing oxidoreductase)
- Zfx (zinc finger protein X-linked)
- Zic3 (zinc finger protein of the cerebellum 3)
